Organism: Homo sapiens
Source: Harmonizome dataset GeneSigDB Published Gene Signatures
Set type: PubMedID
Association: gene-PubMedID associations by PubMedID of publication reporting gene signature
Measurement: association by data aggregation

Genes (56):
- BIRC3 (baculoviral IAP repeat containing 3)
- CCL4 (C-C motif chemokine ligand 4)
- CCR4 (C-C motif chemokine receptor 4)
- CCR5 (C-C motif chemokine receptor 5)
- CCR7 (C-C motif chemokine receptor 7)
- CCR8 (C-C motif chemokine receptor 8)
- CD3D (CD3 delta subunit of T-cell receptor complex)
- CD3E (CD3 epsilon subunit of T-cell receptor complex)
- CD3G (CD3 gamma subunit of T-cell receptor complex)
- CD69 (CD69 molecule)
- CXCL13 (C-X-C motif chemokine ligand 13)
- CXCR4 (C-X-C motif chemokine receptor 4)
- EVI2B (ecotropic viral integration site 2B)
- FUT7 (fucosyltransferase 7)
- FYB1 (FYN binding protein 1)
- GNLY (granulysin)
- IFNG (interferon gamma)
- IGHM (immunoglobulin heavy constant mu)
- IGLC1 (immunoglobulin lambda constant 1)
- IL21R (interleukin 21 receptor)
- IL26 (interleukin 26)
- IL27RA (interleukin 27 receptor subunit alpha)
- IL2RA (interleukin 2 receptor subunit alpha)
- IL2RB (interleukin 2 receptor subunit beta)
- IL2RG (interleukin 2 receptor subunit gamma)
- IL37 (interleukin 37)
- ITGAL (integrin subunit alpha L)
- ITGB7 (integrin subunit beta 7)
- ITK (IL2 inducible T cell kinase)
- KPLCE (KPRP N-terminal and LCE C-terminal like protein)
- LAT (linker for activation of T cells)
- LCK (LCK proto-oncogene, Src family tyrosine kinase)
- LEF1 (lymphoid enhancer binding factor 1)
- LILRB4 (leukocyte immunoglobulin like receptor B4)
- LPXN (leupaxin)
- LTB (lymphotoxin beta)
- MAP4K1 (mitogen-activated protein kinase kinase kinase kinase 1)
- MYB (MYB proto-oncogene, transcription factor)
- POU2AF1 (POU class 2 homeobox associating factor 1)
- PRF1 (perforin 1)
- PSORS1C2 (psoriasis susceptibility 1 candidate 2)
- PTPN7 (protein tyrosine phosphatase non-receptor type 7)
- PTPRC (protein tyrosine phosphatase receptor type C)
- RAC2 (Rac family small GTPase 2)
- SELL (selectin L)
- SH2D1A (SH2 domain containing 1A)
- ST8SIA1 (ST8 alpha-N-acetyl-neuraminide alpha-2,8-sialyltransferase 1)
- ST8SIA4 (ST8 alpha-N-acetyl-neuraminide alpha-2,8-sialyltransferase 4)
- TNF (tumor necrosis factor)
- TNFAIP8 (TNF alpha induced protein 8)
- TNFRSF17 (TNF receptor superfamily member 17)
- TNFSF14 (TNF superfamily member 14)
- TNFSF4 (TNF superfamily member 4)
- TNIK (TRAF2 and NCK interacting kinase)
- WIF1 (Wnt inhibitory factor 1)
- ZAP70 (zeta chain of T cell receptor associated protein kinase 70)

Set: 17638852-Table2
Study: PMID:17638852
Link: http://genesigdb.org/genesigdb/signaturedetail.jsp?signatureId=17638852-Table2
